Set: Photodynamic therapy induced AP 1 survival signaling
Species: Homo sapiens
Database: Harmonizome dataset WikiPathways Pathways 2024
Link: https://www.wikipathways.org/pathways/WP3611.html
Set type: pathway
Association: protein-pathway associations from curated pathways
Measurement: association by literature curation

Genes (50):
- IL2 (interleukin 2)
- RB1 (RB transcriptional corepressor 1)
- FASLG (Fas ligand)
- CDKN2A (cyclin dependent kinase inhibitor 2A)
- FGF7 (fibroblast growth factor 7)
- TRAF2 (TNF receptor associated factor 2)
- TNFRSF1A (TNF receptor superfamily member 1A)
- CCNA2 (cyclin A2)
- MCL1 (MCL1 apoptosis regulator, BCL2 family member)
- MAPK8 (mitogen-activated protein kinase 8)
- CDKN1A (cyclin dependent kinase inhibitor 1A)
- BCL3 (BCL3 transcription coactivator)
- CCND1 (cyclin D1)
- ATF2 (activating transcription factor 2)
- TRAF6 (TNF receptor associated factor 6)
- FOS (Fos proto-oncogene, AP-1 transcription factor subunit)
- BMF (Bcl2 modifying factor)
- BCL2 (BCL2 apoptosis regulator)
- TNFSF10 (TNF superfamily member 10)
- HBEGF (heparin binding EGF like growth factor)
- JUNB (JunB proto-oncogene, AP-1 transcription factor subunit)
- IFNG (interferon gamma)
- MAP3K5 (mitogen-activated protein kinase kinase kinase 5)
- BAK1 (BCL2 antagonist/killer 1)
- FAS (Fas cell surface death receptor)
- BAX (BCL2 associated X, apoptosis regulator)
- IL6 (interleukin 6)
- JUN (Jun proto-oncogene, AP-1 transcription factor subunit)
- MAP2K3 (mitogen-activated protein kinase kinase 3)
- MAPK11 (mitogen-activated protein kinase 11)
- MAP2K7 (mitogen-activated protein kinase kinase 7)
- MAP2K6 (mitogen-activated protein kinase kinase 6)
- CCNE1 (cyclin E1)
- BCL2L11 (BCL2 like 11)
- MAPK12 (mitogen-activated protein kinase 12)
- MAPK13 (mitogen-activated protein kinase 13)
- TNF (tumor necrosis factor)
- PDGFRA (platelet derived growth factor receptor alpha)
- MAPK14 (mitogen-activated protein kinase 14)
- MAP2K4 (mitogen-activated protein kinase kinase 4)
- HSP90AA1 (heat shock protein 90 alpha family class A member 1)
- CFLAR (CASP8 and FADD like apoptosis regulator)
- TRAF5 (TNF receptor associated factor 5)
- ELK1 (ETS transcription factor ELK1)
- BID (BH3 interacting domain death agonist)
- BCL2L1 (BCL2 like 1)
- TP53 (tumor protein p53)
- EGFR (epidermal growth factor receptor)
- MMP2 (matrix metallopeptidase 2)
- NFE2L2 (NFE2 like bZIP transcription factor 2)
